Organism: Gallus gallus
Source: Gene Ontology annotations
Aspect: biological process
Evidence codes: IEA electronic annotation; ISS sequence or structural similarity

Genes annotated directly (1):
- YWHAE (tyrosine 3-monooxygenase/tryptophan 5-monooxygenase activation protein epsilon): involved in, ISS; IEA

Genes annotated directly: involved in, IEA (9):
- RBM22 (RNA binding motif protein 22)
- PRPF4B (pre-mRNA processing factor 4B)
- MLLT6 (MLLT6, PHD finger domain containing)
- RAPGEF3 (Rap guanine nucleotide exchange factor 3)
- SFN (stratifin)
- GAS6 (growth arrest specific 6)
- XPO4 (exportin 4)
- BAG3 (BCL2 associated athanogene 3)
- CAMK1 (calcium/calmodulin dependent protein kinase I)

GO term: positive regulation of protein export from nucleus
Any process that activates or increases the frequency, rate or extent of directed movement of proteins from the nucleus into the cytoplasm.
Identifier: GO:0046827
Synonyms: positive regulation of protein export from cell nucleus; positive regulation of protein export out of nucleus; positive regulation of protein transport from nucleus to cytoplasm; positive regulation of protein-nucleus export; up regulation of protein export from nucleus; up-regulation of protein export from nucleus
Parent terms: is a positive regulation of nucleocytoplasmic transport; is a regulation of protein export from nucleus; is a positive regulation of intracellular protein transport
Regulates: positively regulates protein export from nucleus
